Relations of Homo sapiens DUSP8 in curated interaction databases, through Pathway Commons

DUSP8 interacts with ANKMY2 (BioGRID) [PMID 27432908]; ARPC3 (BioGRID) [PMID 27432908]; CAPZA2 (BioGRID) [PMID 27432908]; CAPZB (BioGRID) [PMID 27432908]; CBX1 (BioGRID) [PMID 27432908]; CBX3 (BioGRID) [PMID 27432908]; CDC25A (IntAct/BioGRID) [PMID 21900206]; COPZ1 (BioGRID) [PMID 27432908]; DBNL (BioGRID) [PMID 27432908]; DUSP16 (BioGRID) [PMID 27432908]; DUSP6 (BioGRID) [PMID 27432908]; ERP44 (BioGRID) [PMID 27432908]; FBXO11 (BioGRID) [PMID 27432908]; FKBP5 (BioGRID) [PMID 27432908]; GRB2 (BioGRID) [PMID 27432908]; MAPK1 (BioGRID) [PMID 27432908]; MAPK3 (BioGRID) [PMID 27432908]; MAPK8 (IntAct/BioGRID) [PMID 21900206, 26186194, 27432908, 27880917, 28514442, 33961781]; MAPK9 (IntAct/BioGRID) [PMID 23602568, 27432908, 27880917, 32707033]; NDUFAF3 (BioGRID) [PMID 27432908]; NDUFAF4 (BioGRID) [PMID 27432908]; NDUFS8 (BioGRID) [PMID 27432908]; NME2P1 (BioGRID) [PMID 27432908]; OTUB1 (BioGRID) [PMID 27432908]; OXR1 (BioGRID) [PMID 27432908].
DUSP8 interacts with PPP5C (BioGRID) [PMID 27432908]; PPP5D1P (BioGRID) [PMID 27432908]; PSMD10 (BioGRID) [PMID 27432908]; PTGES3 (BioGRID) [PMID 27432908]; PTRH2 (BioGRID) [PMID 27432908]; RAB5C (BioGRID) [PMID 27432908]; SPIN1 (BioGRID) [PMID 27432908]; SUGT1 (BioGRID) [PMID 27432908]; TIPRL (BioGRID) [PMID 27432908]; UBE2L3 (BioGRID) [PMID 27432908]; VBP1 (BioGRID) [PMID 27432908]; VPS26A (BioGRID) [PMID 27432908]; VPS29 (BioGRID) [PMID 27432908]; WDR54 (BioGRID) [PMID 27432908].